Organism: Homo sapiens
Source: Harmonizome dataset GDSC Cell Line Gene Expression Profiles
Set type: cell line
Association: gene-cell line associations by differential expression of gene across cell lines
Measurement: gene expression by microarray

High expression (233):
DYNC1I2 CDH8 SAR1A EGR2 PTPN13 UBTF ADRB3 QTMAN TRPM4 JAK1 RAX RIDA DLG2 SYCP1 DNAL4 ZC3H13 TSC1 NEK11 YPEL5 NPTXR FAT4 TG RC3H2 ACACB CALCB
OPCML HTATSF1 GSTM5 GDF10 EN2 ANKRD7 TRMT9B SECISBP2 DNAAF11 MYOM2 FOCAD ZNF747 TRIM36 PEG3 HOXD13 PIWIL2 OLFM1 PARP11 PRKCB CYP26B1 MAGED1 CARHSP1 NPY5R OTUD3 CLSTN2
FZD4 COXFA4 IPO5 PCMTD2 TNKS NDST4 STEAP1 NTNG1 SLCO5A1 ALDH1L1 TNS1 SH2B3 TSPAN13 CDR1 LIN7B GLCE MDFI PAX7 FZD1 FCGRT GAS1 CER1 DCHS2 COL21A1 ID2
IARS1 PAPPA RAMP1 HAP1 ZIM2 GLG1 MFAP4 RAB28 LILRA3 PAPSS1 SLC22A8 ANTXR1 AMPD1 UNC13B ENPEP OPHN1 SNAPC3 POU4F2 SLFN12 NPY1R TOPORS ADRB1 PPP1R1A ASAP1-IT1 IFT70A
GFRA2 HOOK1 CADPS2 CDKL2 KIAA1217 GRM2 CUX2 NCKAP1 HNRNPH1 PCDH8 RPL7 NCKAP1L ZFC3H1 AKAP7 KDSR CAMK1G DCLRE1A HAUS6 KMO CRBN TEX15 NDUFB6 ABHD6 GRP CACNA1E
PCF11 RNF141 KIF24 ZDHHC3 FZD8 SETX CPB2 BCL11B TBCC EEF1A1 XPO7 MSH4 LONRF1 ATG16L1 POP1 KCNN1 SV2B ASIC2 EDNRA ATP1A1 ANXA1 CSPG5 OR7E19P CASP7 FNBP1
GIGYF2 APOE PAFAH1B1 ABCA5 HOXD10 TNRC6B ASGR1 LPAR4 CAPRIN1 NUP188 TMEM70 FLRT2 PCDH11Y AHSG IGF1 LALBA RDX ZMYND11 HLF DPYSL2 INSR MYO10 CITED2 IRS2 ASAP1
ARMC1 FUBP3 BCCIP ACTN2 TFAP2B ALG6 ATOSB ARHGEF12 PIK3C3 PKP1 RPS18 LDB2 PRDM10 TFEC FUS GLP2R HSPA8 ARTN CDK5RAP2 SLC15A2 NKX2-2 EFNB1 NLRP1 TMEM47 SLC24A3
TDRD3 RAB40B ZCCHC4 NGFR FLI1 SRSF7 RASA2 HOXB13 CBR4 NUDT11 RPS6 POU3F1 SNX17 GABRA5 DNMT3A EZH2 CEP112 DKK2 ZC3H11A KCNC3 HNRNPA2B1 SLC12A5 MAFB PRMT8 RREB1
CARF RACK1 DNAJA1 RFXAP CLUL1 CSDE1 HNRNPA0 CRIP2

Low expression (175):
PCYOX1L HEBP2 PCTP OLFML2B MYH4 KCNC1 NUP210 GBE1 IL12B IGFLR1 CORO2A FAM3C KIAA0087 EPB41L4B CAMTA2 BICD1 RGS5 PRKAA1 PCDHGB5 GPR25 HMHB1 PALS2 AMPD2 TRIM15 PURG
PLXNB3 ANKEF1 RAB36 INPPL1 TGFBR1 TPRA1 NIPSNAP1 CMTM8 PRND TLE4 MINDY2 COPA CARD10 SRSF8 MAP7 IGLV6-57 TEP1 ADAMTS3 PCNX2 XBP1 NOCT COQ8B AFF2 PRDX1 EIF2AK3
ARFIP1 C1RL OSBPL2 PRKCH DCPS PYGB ROBO3 CRISP2 FUT8 MIA2 TMPRSS6 LIMS1 GCAT SCPEP1 CIAO1 TAOK1 ASL PFN1 SDC1 GALNT1 MSRB1 KLK11 CSDC2 IDS DNASE1L1
ACTC1 HERC6 IPCEF1 OR10H2 CDC42SE1 OSBPL3 SLC45A2 C2 MYOC MAP3K14 POLR3K DSG2 KLK6 DGCR11 MAPK4 BCAR3 PTPRM DELE1 GTF2H3 BTC C1GALT1 SLC2A1 GSC2 MYO1E SLC16A6
GSPT1 NR1H4 DOCK9 KCNA5 ABLIM2 CCDC85B CLSTN3 SELPLG AGFG2 CYLD MED15 MUSK CCNJL PDZD7 KCNJ9 NR5A2 SLC35A2 SPHAR LPCAT4 ZFP36L2 OR2F1 CLPS USP6 B4GALT6 SSTR5
CXCR2 PNPLA3 BBC3 TPD52L2 DAP RASGRP3 CD96 ZBTB18 CLEC5A MYO5A GOLIM4 PLPP3 WASF3 ISG20 GYG1 SBSPON TBCB SEMA5A KEAP1 TIAM1 EIF5A2 MEOX2 HYOU1 SERP1 RBBP9
CHPF2 TACC2 PCDHA10 FCN3 GOT2 TLR7 SLC12A8 TMPRSS11D SLC7A6 IMPDH1 MAP2K7 PCYT1B TNFSF8 HHLA2 HAL HLA-DQB1 NMNAT2 SLC39A14 LRRC8B TMEM53 CXCR3 WNT2B EDA2R SLC22A13 CHRND

Gene set: EW-16
